# lacrimoauriculodentodigital syndrome 3

Organism: Homo sapiens
Source: GenCC gene-disease validity submissions

Genes (1):
- FGF10 (fibroblast growth factor 10): definitive (autosomal dominant, Ambry Genetics); strong (autosomal dominant, Labcorp Genetics (formerly Invitae)) PMID:15654336 PMID:16501574; definitive (autosomal dominant, G2P) PMID:16501574 PMID:16630169

Identifier: MONDO:0859578
